Organism: Homo sapiens
Source: Probes & Drugs

Targets (4):
- EGFR (epidermal growth factor receptor): covalent; biochemical pActivity 7.43; cellular pActivity 7.62
- JAK3 (Janus kinase 3): cellular pActivity 5.46
- ERBB2 (erb-b2 receptor tyrosine kinase 2): covalent; biochemical pActivity 7.28; cellular pActivity 7.28
- ERBB4 (erb-b2 receptor tyrosine kinase 4): covalent; biochemical pActivity 8.3; cellular pActivity 8.3

Compound: PD137134
